Organism: Homo sapiens
Source: Harmonizome dataset GeneSigDB Published Gene Signatures
Set type: PubMedID
Association: gene-PubMedID associations by PubMedID of publication reporting gene signature
Measurement: association by data aggregation

Genes (56):
ACTG2, AGT, ANGPT1, ANGPT2, BCL2A1, BCL9, CBLB, CCNG1, CDH13, CEACAM5, CFLAR, CSPG4, CTSK, CXCL8, CXCR5, DUSP8, E2F4, EPS8, ERG, ETS2, FGF1, FRY, FZD2, H2AC19, HSPA2,
HTR1B, ICAM2, IER3, IFITM1, IGFBP7, IL4R, ITK, ITPR1, KDR, MAP2, MDK, MT1G, MYB, MYH11, NR2F6, PCDHGC3, PF4, PNP, PTGS2, PTPRB, PTPRK, RAD51, RPA1, RPA3, S1PR1,
SELL, TGM2, TIE1, TM4SF1, VWF, WEE1

Gene set: 12163391-Table1
Study: PMID:12163391
Link: http://genesigdb.org/genesigdb/signaturedetail.jsp?signatureId=12163391-Table1
